Organism: Homo sapiens
Source: miEAA, NPInter mature

microRNAs (1):
hsa-miR-371a-3p

microRNA set: STRIP2
